iron metabolism disease
Rattus norvegicus, Alliance of Genome Resources disease annotations

Disorders in the processing of iron in the body: its absorption, transport, storage, and utilization. (From Mosby's Medical, Nursing, & Allied Health Dictionary, 4th ed)

Identifier: DOID:2351
Synonyms: disorder of iron metabolism; iron disorder; iron metabolism disorder; iron metabolism disorders
Parent terms: is a mineral metabolism disease
Child terms with annotated genes: aceruloplasminemia (1); neurodegeneration with brain iron accumulation (30); iron deficiency anemia (23); Hyperferritinemia (10); Iron Overload (15)
Evidence codes: IDA direct assay; IEA electronic annotation; IEP expression pattern

Associated genes (27):
- Atp2a2 (ATPase sarcoplasmic/endoplasmic reticulum Ca2+ transporting 2): implicated, IDA PMID:27222135
- Bmp6 (bone morphogenetic protein 6): implicated via orthology, IEA based on BMP6 (Hsa)
- Entpd1 (ectonucleoside triphosphate diphosphohydrolase 1): marker, IEP PMID:17119848
- Fth1 (ferritin heavy chain 1): implicated via orthology, IEA based on FTH1 (Hsa)
- Fth1-ps5 (ferritin heavy chain 1, pseudogene 5): implicated via orthology, IEA based on FTH1 (Hsa)
- Ftl1 (ferritin light chain 1): implicated via orthology, IEA based on FTL (Hsa)
- Ftl1-ps14 (ferritin light chain 1, pseudogene 14): implicated via orthology, IEA based on FTL (Hsa)
- Ftl1l1 (ferritin light chain 1 like 1): implicated via orthology, IEA based on FTL (Hsa)
- Ftl1l2 (ferritin light chain 1 like 2): implicated via orthology, IEA based on FTL (Hsa)
- Ftl1l5 (ferritin light chain 1 like 5): implicated via orthology, IEA based on FTL (Hsa)
- Ftl1l6 (ferritin light chain 1 like 6): implicated via orthology, IEA based on FTL (Hsa)
- Ftl1l7 (ferritin light chain 1 like 7): implicated via orthology, IEA based on FTL (Hsa)
- Fxn (frataxin): implicated via orthology, IEA based on YFH1 (Sce)
- Ggt1 (gamma-glutamyltransferase 1): marker, IEP PMID:9559866
- Gpx1 (glutathione peroxidase 1): implicated via orthology, IEA based on GPX1 (Hsa)
- Gstm1 (glutathione S-transferase mu 1): implicated via orthology, IEA based on GSTM1 (Hsa)
- Gstm2 (glutathione S-transferase mu 2): implicated via orthology, IEA based on GSTM1 (Hsa)
- Gstt1 (glutathione S-transferase theta 1): implicated via orthology, IEA based on GSTT1 (Hsa)
- Hamp (hepcidin antimicrobial peptide): marker, IEP PMID:19524651 | implicated via orthology, IEA based on HAMP (Hsa)
- Hfe (homeostatic iron regulator): implicated via orthology, IEA based on HFE (Hsa)
- Ireb2 (iron responsive element binding protein 2): marker, IEP PMID:19943190
- LOC100360087 (ferritin light chain 1-like): implicated via orthology, IEA based on FTL (Hsa)
- LOC100362384 (ferritin light chain 1-like): implicated via orthology, IEA based on FTL (Hsa)
- LOC102549852 (ferritin light chain 1-like): implicated via orthology, IEA based on FTL (Hsa)
- Mapt (microtubule-associated protein tau): implicated, IDA PMID:27403880
- Slc11a2 (solute carrier family 11 member 2): implicated via orthology, IEA based on SLC11A2 (Hsa)
- Stab1 (stabilin 1): implicated via orthology, IEA based on STAB1 (Hsa)

Further genes annotated to more specific terms (45):
Alad, Alas2, App, Atp7a, B2m, Bcs1l, Bmp2, C1h19orf12, C1qa, Coasy, Cp, Crat, Crp, Cst3, Dcakd, Fn1, Gsr, Hjv, Hmox1, Hp, Il6, Itga2, Kat5, Mb, Ndufab1,
Pank1, Pank2, Pank3, Pank4, Pla2g6, Pon1, Ppcdc, Reps1, Slc40a1, Slc4a1, Snca, Sncb, Sncg, Tf, Tfr2, Tfrc, Tnf, Wdr45, Wipi1, Wipi2
